microRNA set: heterochromatin assembly
Species: Homo sapiens
Database: miEAA, miRPathDB GO Biological process mature

microRNAs (5):
- hsa-miR-3148
- hsa-miR-34a-5p
- hsa-miR-125b-5p
- hsa-let-7b-5p
- hsa-miR-196b-5p
